Organism: Homo sapiens
Source: miEAA, NPInter mature

microRNAs (61):
hsa-miR-3182 hsa-miR-206 hsa-miR-338-3p hsa-miR-1305 hsa-miR-522-3p hsa-miR-1271-3p hsa-miR-449b-3p hsa-miR-329-3p hsa-miR-4279 hsa-miR-26b-3p hsa-miR-190a-5p hsa-miR-204-5p hsa-miR-211-5p hsa-miR-4273 hsa-miR-190b-5p hsa-miR-588 hsa-miR-449a hsa-miR-22-3p hsa-miR-1290 hsa-miR-450b-3p hsa-miR-641 hsa-miR-1972 hsa-miR-302c-3p hsa-miR-369-3p hsa-miR-891b
hsa-miR-582-3p hsa-miR-623 hsa-miR-655-3p hsa-miR-139-3p hsa-miR-362-3p hsa-miR-96-5p hsa-miR-506-3p hsa-miR-3167 hsa-miR-590-3p hsa-miR-224-3p hsa-miR-1-3p hsa-miR-2116-3p hsa-miR-876-3p hsa-miR-193b-3p hsa-miR-1261 hsa-miR-302a-3p hsa-miR-15a-3p hsa-miR-4277 hsa-miR-34a-3p hsa-miR-323b-3p hsa-miR-148b-3p hsa-miR-877-3p hsa-miR-144-3p hsa-miR-662 hsa-miR-182-3p
hsa-miR-34c-5p hsa-miR-603 hsa-miR-4328 hsa-miR-101-3p hsa-miR-1246 hsa-miR-130b-3p hsa-miR-16-1-3p hsa-miR-613 hsa-miR-4268 hsa-miR-223-3p hsa-miR-502-3p

microRNA set: DLG1
